Transcription factor: HMGA2 (high mobility group AT-hook 2)
Species: Homo sapiens
Database: ChEA3 tissue library, ovary
Content: genes co-expressed with the factor in samples of this tissue

Co-expressed genes (300):
PKNOX2 MECOM KSR2 AGAP13P SLC35G5 MTND3P2 SBK1 ADCY10P1 LST1 RREB1 FLI1 GABRA3 CD300E CNPY4 PDE10A BEND3P2 SLC5A5 FNIP2 GDF6 YBX1P4 TMCO5B TCF21 TNR CFAP97D1 RP11-345J4.3
PGA3 MEIS2 RP11-164C12.1 ZNF724 CDK12 P2RX6 ARL2BPP1 TRIM26 MYO5BP3 USP17L18 AC136289.1 OR51F5P MTND4LP10 CLCN3 MED28P8 RP11-347C12.3 RP11-565H13.3 EXOGP1 RP5-964H19.2 RP5-901A4.5 MDGA1 RBM25 RP11-97N10.1 RP11-510M2.4 RP11-747H12.1
KRTAP10-13P AMELX RP6-218J18.2 AC018442.1 RP11-807H22.5 RP11-1109M24.15 KRT8P23 SRCIN1 CTD-2258A20.3 SUMO2P17 SLC25A5P5 OR51H2P ATRIP ABCA17P LGALS7 CICP11 RP11-397E7.4 MTND1P11 NAV3 SOX10 RP4-791K14.2 RPH3A TAL1 TCEANC HARS1
CLRN2 USP16 PPP1R21 RP11-419M24.5 CICP20 WFIKKN1 SLC49A3 OR10R3P SH2D7 CH507-254M2.4 RP11-560A7.1 OSCAR MYL10 RP11-241I20.1 RP11-333A23.2 ZBTB47 RP11-296P7.4 ZNF775 Z95704.3 RP11-549A6.1 SLC1A7 FIG4 OR8H1 ST8SIA3 C6orf47
OR7E8P MGC2752 FAM8A6P IFNL4 BRWD1P3 RP11-420H19.1 NPIPB4 ZBTB14 ASS1P1 MTCO1P51 PTCRA OR51I1 AL358113.1 BTN1A1 RP11-140K17.2 OR2A12 EEF1DP5 IRX1 CNGA4 YBX1P7 GALNTL6 RP11-677O4.4 GABRA2 CCDC154 ZNF705D
ZBED8 RP11-794P6.2 PPP6R1 AC006509.4 BCAM GARIN5B AC092570.4 AC002984.2 SPHK1 RP3-497J21.1 SETDB1 CHIC2 LPAR5 CTB-95D12.1 HAND2 THBD CRYAA CDH22 MARK2P6 RFPL3S ACP7 FAM90A10 BTN2A1 FAM27E3 RP4-614O4.11
PSAT1P4 TPRN PSPN ABHD1 WFDC10B SLC22A8 ARHGAP36 RP11-385D13.1 CH17-60O17.7 HLA-V IL40 FRMD3 SLC2A4 TMEM74B RP11-797H7.1 STYXL2 ZGPAT RP11-355I22.8 VSX1 BLACE USP17L24 USP17L25 USP17L26 PSTPIP1 ITPRIPL1
HOXC6 MC2R EIF4BP8 EPHA1 SMG1P7 ZNF788P CNGA1 CCR4 IGSF9 PLA2G7 RPL19P20 RP3-359N14.1 SLC25A1P3 MICOS10-NBL1 MTND4P4 PLCE1 FTLP10 GGTLC1 DRG1 TEDDM1 RYR1 FCN1 HHIPL2 H2BC16P IGSF21
RP1-128M12.3 SNTG1 RP11-292B8.2 RP11-820K3.2 TSNARE1 CALR4P ATG2A ARL2BPP3 PLA2G2C KLK2 CTD-2554C21.1 RP11-56P9.8 PNPLA4 KNTC1 RBPMS2P1 RP11-529H20.3 FEZ1 CELP C20orf204 RCC2P5 BX842568.1 CEACAM19 TSGA10IP RP11-956A19.1 OR11Q1P
FAM24A ZNF347 AC125238.3 TUBBP6 OR7E29P NOTO RP11-261C10.7 RAD54L2 RP1-4G17.5 CTB-88F18.2 RP11-440I14.4 KBTBD12 KRT26 DNM1P30 SPATA31A7 RP11-349A22.2 CTD-2033A16.2 RP11-74E24.2 RP11-30M20.1 KRTAP5-9 OR52I1 BEND3P3 RP11-96L14.8 RP11-528A10.1 FKBP4P2
ASS1P4 RP1-20N18.4 IPPKP1 RP11-109P14.2 RP11-640N20.6 LRIT2 AC079781.8 RP11-475I24.7 OR4K3 OR5L1 DCDC2B CHRNA3 NEU2 LONRF2P1 ABCD1P4 PRSS40A RP11-497J7.2 RABEPKP1 CTB-60B18.23 GS1-388B5.4 PSMC1P6 OR6N1 MTCO1P54 AC017104.4 SPMIP9
SLC35G3 PES1P1 OR8A2P RPS11P1 AC068491.3 RP11-1166P10.6 OPN1MW SEPTIN4 RPS4XP4 PLEKHG7 HOXC4 MTCYBP11 PCGF6 RAB44 RP4-614C10.5 RNF113B YBX1P10 BNIP3P20 RP1-296G17.3 PPP1R26P4 RPS20P22 SHH ANKRD54P1 TSPY5P SLC37A1
